Organism: Homo sapiens
Source: HGNC gene groups

Members (27):
- C1QA (complement C1q A chain)
- C1QB (complement C1q B chain)
- C1QC (complement C1q C chain)
- C1R (complement C1r)
- C1S (complement C1s)
- C2 (complement C2)
- C3 (complement C3)
- C4A (complement C4A (Chido/Rodgers blood group))
- C4B (complement C4B (Chido/Rodgers blood group))
- C5 (complement C5)
- C6 (complement C6)
- C7 (complement C7)
- C8A (complement C8 alpha chain)
- C8B (complement C8 beta chain)
- C8G (complement C8 gamma chain)
- C9 (complement C9)
- CFB (complement factor B)
- CFD (complement factor D)
- CFP (complement factor properdin)
- COLEC10 (collectin subfamily member 10)
- COLEC11 (collectin subfamily member 11)
- FCN1 (ficolin 1)
- FCN2 (ficolin 2)
- FCN3 (ficolin 3)
- MASP1 (MBL associated serine protease 1)
- MASP2 (MBL associated serine protease 2)
- MBL2 (mannose binding lectin 2)

Gene group: Complement system activation components
References: PMID:22773339, PMID:29914697.
Identifier: HGNC group 1638
Parent terms: subgroup of Complement system
